Organism: Gallus gallus
Source: miRDB v6.0
Method: targets predicted by MirTarget, scored from 50 to 100; a score above 80 is most likely real

Predicted targets, score 80 to 90 (67):
ATVR1, SPG20, LOC430433, COPE, KDM7A, NAMPTP1, PDE6D, RARB, RNF130, CELF4, MLK4, RNF111, ADGRA3, SKIDA1, TRABD2B, CREM, TMCC3, HSP90B1, ARFIP1, STYK1, FUBP1, BDNF, SF3B1, GRHL3, TCTN1,
YIPF5, IQGAP2, ADAT1, CXXC5, PABPC1, SLC25A22, NXNL2, JAG1, CSRNP1, BNC1, TSPAN17, DIPK2A, SLC25A36, KTN1, CTDSPL2, FBXW7, CAP1, THAP12, ALG12, TTC7B, GCG, CPEB1, SMIM15, PPARGC1A, SNAI2,
FAM91A1, GTF2A1, ELK3, NSDHL, TESK2, CTNNA3, KLHL5, PDCD10, FUT9, KSR1, EPHA1, MED24, MSMO1, KLHL2, RFLNA, SLC10A7, WDR44

Predicted targets, score 90 to 100 (21):
AP3S1 ARF4 ARHGAP5 CELF6 CLOCK EIF4E3 EYA4 FAM126A MOSPD2 NFATC2 NUAK1 PTBP2 SH3BGRL SNX2 TBC1D15 TPPP TWF2 USP33 UTRN YWHAQ ZDHHC21

Transcript models since retired from RefSeq, score 80 or more (35):
XM_004935074, XM_004938750, XM_004938751, XM_004943633, XM_004944689, XM_004947259, XM_015273238, XM_015273242, XM_015276224, XM_015276526, XM_015277237, XM_015279063, XM_015280105, XM_015280866, XM_015281080, XM_015281434, XM_015281439, XM_015282080, XM_015284306, XM_015284307, XM_015284308, XM_015284399, XM_015285667, XM_015286655, XM_015286808,
XM_015290737, XM_015290738, XM_015290892, XM_015292022, XM_015292610, XM_015294293, XM_015294823, XM_015296702, XM_417842, XM_425161

microRNA: gga-miR-6664-3p
